GO term: phospholipid catabolic process
Species: Bos taurus
Database: Gene Ontology annotations
Description: The chemical reactions and pathways resulting in the breakdown of phospholipids, any lipid containing phosphoric acid as a mono- or diester.
Identifier: GO:0009395
Synonyms: phospholipid breakdown; phospholipid catabolism; phospholipid degradation
Parent terms: is a phospholipid metabolic process; is a lipid catabolic process; is a organophosphate catabolic process
Child terms with annotated genes: sphingomyelin catabolic process (7); farnesyl diphosphate catabolic process (1); glycerophospholipid catabolic process (14); geranylgeranyl diphosphate catabolic process (1)
Aspect: biological process
Evidence codes: IBA biological aspect of ancestor; IEA electronic annotation; ISS sequence or structural similarity

Genes annotated directly (4):
- ABHD12 (abhydrolase domain containing 12, lysophospholipase): involved in, ISS
- ENPP2 (ectonucleotide pyrophosphatase/phosphodiesterase 2): involved in, ISS
- PLD2 (phospholipase D2): involved in, IBA
- PNLIPRP2 (pancreatic lipase related protein 2): involved in, ISS; IBA

Genes annotated directly: involved in, IEA (9):
ABHD6, APOA2, PLA2G4A, PLA2G4B, PLA2G4D, PLA2G4E, PLA2G4F, PLCG1, PLCG2

Further genes annotated to more specific terms (15):
- ABHD16A (abhydrolase domain containing 16A, phospholipase)
- SMPD5 (sphingomyelin phosphodiesterase 5)
- SMPD4 (sphingomyelin phosphodiesterase 4)
- SMPDL3B (sphingomyelin phosphodiesterase acid like 3B)
- SMPDL3A (sphingomyelin phosphodiesterase acid like 3A)
- ABHD12B (abhydrolase domain containing 12B)
- SMPD2 (sphingomyelin phosphodiesterase 2)
- GDPD3 (glycerophosphodiester phosphodiesterase domain containing 3)
- PLA2G7 (phospholipase A2 group VII)
- PLPP6 (phospholipid phosphatase 6)
- SYNJ1 (synaptojanin 1)
- PNPLA7 (patatin like phospholipase domain containing 7)
- SMPD1 (sphingomyelin phosphodiesterase 1)
- SMPD3 (sphingomyelin phosphodiesterase 3)
- PLA2G15 (phospholipase A2 group XV)
